# triacyl lipopeptide binding (GO:0042497)

Organism: Homo sapiens
Source: miEAA, GO Annotations indirect mature

microRNAs (10):
hsa-miR-101-5p, hsa-miR-105-5p, hsa-miR-106b-5p, hsa-miR-143-3p, hsa-miR-146a-5p, hsa-miR-154-5p, hsa-miR-19a-3p, hsa-miR-19b-3p, hsa-miR-23a-5p, hsa-miR-335-5p
